Gene set: TG(18:0/24:1(15Z)/20:5(5Z,8Z,11Z,14Z,17Z))
Species: Homo sapiens
Database: Harmonizome dataset HMDB Metabolites of Enzymes
Link: http://www.hmdb.ca/metabolites/HMDB45069
Set type: metabolite
Association: protein-metabolite associations by manual literature curation
Measurement: association by literature curation

Genes (34):
- CETP (cholesteryl ester transfer protein)
- PNPLA3 (patatin like domain 3, 1-acylglycerol-3-phosphate O-acyltransferase)
- CES1 (carboxylesterase 1)
- APOA5 (apolipoprotein A5)
- APOA1 (apolipoprotein A1)
- APOB (apolipoprotein B)
- CPT1A (carnitine palmitoyltransferase 1A)
- PNPLA4 (patatin like domain 4, phospholipase and triacylglycerol lipase)
- DGAT2 (diacylglycerol O-acyltransferase 2)
- CPT2 (carnitine palmitoyltransferase 2)
- LIPA (lipase A, lysosomal acid type)
- PNLIPRP2 (pancreatic lipase related protein 2 (gene/pseudogene))
- MOGAT3 (monoacylglycerol O-acyltransferase 3)
- LPL (lipoprotein lipase)
- CD36 (CD36 molecule (CD36 blood group))
- MOGAT1 (monoacylglycerol O-acyltransferase 1)
- MTTP (microsomal triglyceride transfer protein)
- SLC27A1 (solute carrier family 27 member 1)
- P4HB (prolyl 4-hydroxylase subunit beta)
- PNLIP (pancreatic lipase)
- CPT1B (carnitine palmitoyltransferase 1B)
- APOE (apolipoprotein E)
- LIPC (lipase C, hepatic type)
- DGAT1 (diacylglycerol O-acyltransferase 1)
- APOA4 (apolipoprotein A4)
- APOC3 (apolipoprotein C3)
- LIPE (lipase E, hormone sensitive type)
- LIPF (lipase F, gastric type)
- PNLIPRP1 (pancreatic lipase related protein 1)
- MGLL (monoglyceride lipase)
- CEL (carboxyl ester lipase)
- PLB1 (phospholipase B1)
- MOGAT2 (monoacylglycerol O-acyltransferase 2)
- LIPG (lipase G, endothelial type)
